# negative regulation of response to cytokine stimulus

Organism: Danio rerio
Source: Gene Ontology annotations
Aspect: biological process
Evidence codes: IBA biological aspect of ancestor

Any process that decreases the rate, frequency, or extent of a response to cytokine stimulus.

Genes annotated directly (1):
- sh2b3 (SH2B adaptor protein 3): involved in, IBA

Further genes annotated to more specific terms (7):
parp14rs1 mettl3 otud4 samhd1a ythdf2 pias4a otop1

Identifier: GO:0060761
Parent terms: is a negative regulation of response to stimulus; is a regulation of response to cytokine stimulus
Regulates: negatively regulates response to cytokine
Child terms with annotated genes: negative regulation of cytokine-mediated signaling pathway (7); negative regulation of response to type II interferon (2)
